Organism: Caenorhabditis elegans
Source: Alliance of Genome Resources disease annotations
Evidence codes: IEA electronic annotation

Associated genes (8):
- alp-1 (LIM zinc-binding domain-containing protein;PDZ and LIM domain protein Zasp): implicated via orthology, IEA based on LDB3 (Hsa)
- dnj-13 (DnaJ homolog subfamily B member 13): implicated via orthology, IEA based on Dnajb4 (Mmu)
- fer-1 (C2 domain-containing protein;Sperm vesicle fusion protein fer-1): implicated via orthology, IEA based on Dysf (Mmu)
- myo-1 (Myosin-1): implicated via orthology, IEA based on Mhc (Dme)
- myo-2 (Myosin-2): implicated via orthology, IEA based on Mhc (Dme)
- myo-3 (Myosin-3): implicated via orthology, IEA based on Mhc (Dme)
- myo-5 (MYOsin heavy chain structural genes): implicated via orthology, IEA based on Mhc (Dme)
- unc-54 (Myosin-4): implicated via orthology, IEA based on Mhc (Dme)

Further genes annotated to more specific terms (13):
asah-1 gldi-4 igdb-2 sqst-4 sqst-1 fln-1 asah-2 anoh-1 hrpa-1 sqst-3 cav-1 sqst-2 unc-22

Disease: distal myopathy
A muscular dystrophy that is characterized by predominant weakness and atrophy beginning in the feet and/or hands.
Identifier: DOID:11720
Synonyms: distal muscle weakness; distal muscular dystrophies; distal muscular dystrophy; distal myopathy, early-onset, autosomal dominant; distal myopathy, late hereditary; distal myopathy, Markesbery Griggs type
Parent terms: is a muscular dystrophy
Child terms with annotated genes: distal myopathy 1 (4); Miyoshi muscular dystrophy (2); distal myopathy with rimmed vacuoles (5); tibial muscular dystrophy (2); distal myopathy with anterior tibial onset (1); myofibrillar myopathy 9 (2); distal myopathy 3 (1); distal myopathy 4 (1); distal myopathy Tateyama type (1); spinal muscular atrophy with progressive myoclonic epilepsy (2)
